negative regulation of myosin-light-chain-phosphatase activity
Homo sapiens, miEAA, miRPathDB GO Biological process mature

microRNAs (6):
hsa-miR-135a-5p, hsa-miR-144-5p, hsa-miR-148a-3p, hsa-miR-200b-3p, hsa-miR-200c-3p, hsa-miR-203a-3p
